# GRK2 (G protein-coupled receptor kinase 2)

Organism: Homo sapiens
Source: KEA3, prePPI library
Content: binding partners predicted by PrePPI

Interacting proteins (1835):
PRKD2, PRKAR2A, KHDRBS1, CSNK2B, MAPK3, NRP1, AHSG, PYDC1, LIN7B, TNNT2, SNX32, TEX14, ASB16, DLX5, F12, ARHGAP27, ABL2, DRG2, DNAI2, EPHA2, SFRP1, IRS1, RIPK3, ATP2A2, TSSK4,
RGS5, NCF1B, AKT3, GRIK3, PLPBP, AMH, TESK1, WFS1, ALPK3, WDPCP, TENM4, RBM14, RPS6KA2, JAK1, ILK, ALK, RANBP3, SH2B2, STMN4, CXADR, HGS, ULK4, PPP2R2A, S100A7, PLAU,
H2BC15, NOS1, TRIM56, PLD2, ALDOA, OXT, ADRB2, WDFY1, WDR36, CNR1, NEK5, PPP1R2B, DERL1, FYN, SSTR2, TPM3, GNAO1, NEK6, NFKBIL1, RASA3, S100A1, TLE1, MTA1, PIM1, ATP2A1,
NRBP1, PLEKHF2, HHEX, WDFY3, ROCK1, SFN, IKBKE, HDAC10, ITGB3, FOS, NLRP12, USF2, PHIP, YWHAZ, DCLK1, NEDD1, SLC71A2, CAMK1D, PAK3, ERCC8, WDR91, NR0B2, RIC1, FTHL17, PRKACA,
WDR33, GAB2, MAFF, FGD2, CDK2, BCOR, MYOF, KCNC4, YES1, WDR12, RAMP1, NKTR, MACROH2A1, SOX2, PLEKHA1, ATG16L2, POTEF, TAP2, WDR86, SEH1L, GIPR, H2AC14, FRK, LPO, GRWD1,
FOXP3, WDR5B, PDCL, FBXW7, CRKL, AMHR2, STK31, MAPK10, CDK17, CILK1, MAP3K10, RPS6KB2, EPHA4, DENND3, TSSK6, AGAP1, TTN, SOCS2, GALNT2, GRB14, KSR1, ECE1, GAB4, THOC3, JAK2,
RRP9, SRBD1, CAV1, AXIN2, STK38L, RAMP3, RHOQ, PPARGC1A, EXOC8, NFKB2, MFGE8, CFAP251, MARK3, LLGL1, CHD7, PLN, DICER1, MED1, TNK2, UCP2, CRK, PEAK1, LTK, TRPA1, CSPG5,
RASL10A, TNKS, PKN1, HIPK1, LY6G6F, TNFSF15, H2BC21, ROR2, SNTB1, SNX17, NHLRC4, HCAR2, TEC, STAT6, RAB35, WDR81, SSH2, SOX6, SLC17A8, ARF6, FGFRL1, CHRM3, NIM1K, CSNK1A1L, DTNA,
ARHGEF11, SCN4A, CYTH1, EPHA7, WDFY4, ASB12, ARID1A, NID1, MGRN1, NARS2, NUAK2, APOA5, SLC6A3, MAP2K3, GNB1, SMAD3, RXRB, GNA14, H2AZ2, MAP4K2, NEK8, WDR90, STAR, TNNC2, EML2,
H3C1, PRKG2, RACK1, YWHAE, IRX5, HDAC2, TNNT1, SGK2, GNB3, MAST2, EPHB2, GSK3B, CARD19, SCYL2, GHRHR, SKIC8, WDR11, HIP1, RARB, PNCK, GAB1, MEN1, PLEKHM1, CAPN2, PIK3R1,
LRP5, HTR1D, RAE1, PXK, NEK9, CCND1, RBM10, KLHL41, PRPF4, SAMD8, DYNLT1, DBNL, EXOC1, YWHAH, KAT5, PREB, MYL9, WDR64, E2F4, CAMTA2, APOH, NRAP, CASK, TAF5, CHMP7,
FBXO25, PDIK1L, NEK1, SIK1, BRWD3, PPP5C, FAF1, CAMK4, SOCS3, RPS6KA4, CAMKK2, NMUR1, LMNA, TTBK2, ABI2, ARRB1, AURKA, DCLK2, TAOK2, MAMDC2, CSNK1A1, CDK20, FZR1, CYTH4, H2AX,
DRD2, OXTR, LIMK2, RCAN1, ANKS6, ZFYVE28, ARHGEF1, ANXA6, GRK1, GTF2H2, C1QB, TRIM8, BAZ1B, SLC67A2, ADAP1, MCL1, FOXO1, TBL1X, CALCRL, CHRM4, CADPS2, CDC20, SMYD1, CAMK1, COL1A1,
GUCY2C, TRIO, CACNA1G, ZIC3, WDR20, PRKY, COMT, CD74, ELF1, TRIOBP, DPH7, NEK11, BCL3, KRAS, FKBP6, CDK14, PRKCQ, MASTL, STK40, UNC13C, GNB5, ANP32B, STK32A, HSPA4, SLC5A3,
PLK4, EIF5AL1, INHBA, ANK1, LEPR, DCAF12L1, LIF, ACVR2B, COQ8B, WDR76, PPP1R15B, NOS2, STRADB, MNT, RGS9, ZKSCAN3, CDK1, SPEG, WDR59, LYST, OTUD7B, CLEC7A, DCAF1, NR0B1, TRIP10,
NUAK1, CD44, ETV5, PLEKHA2, DCAF11, MAP2, PTPRK, ADRM1, PI4KB, CYBA, RBBP4, SEC13, PRKCH, WNK1, FLII, CBLC, TULP4, MAP4K4, SETD2, STIM1, KCNN4, GNAI1, TUBB, NEDD4, ARFIP1,
HTR1B, SLC18A2, APAF1, GABBR1, NEK10, ESYT2, FYCO1, PRAM1, GATA2, VPS11, TLK2, GLRX3, SLC46A2, VKORC1, TRAF2, PAK1, EML5, GJA5, MAP2K5, EPOR, ADA, RHO, WDR62, MYLK3, NPR1,
STUB1, STX10, RXRA, PRKX, TMPRSS6, CDK15, ITGB5, MAP3K15, PSME3, RIMS1, RGS3, RHBDF2, CIITA, ZMIZ1, TNIK, F2RL3, EML6, VIPR1, F2, WDR77, DCAF7, NKX2-5, STX1B, RYK, PPP1CA,
PHACTR3, MIXL1, CRTAM, RNF10, PKD1, REPS1, CHEK2, TYK2, ADORA2B, BCAN, IRAK2, PPFIA2, PRPF19, KCNJ12, ARL2, F2R, TGFB1, CDK18, DVL1, BTRC, SLC8A1, POU6F1, MAFG, CDK10, WDR48,
KLK6, MIA3, HSP90AA1, USF1, SF3B2, MAP3K9, MAP2K1, ZAP70, CDK6, VTN, USP33, DDR2, ARHGEF10L, PLA2G10, GNB4, RHOT2, BCR, TGFBRAP1, WDR54, HMGXB4, CHRM5, MYBPC3, CAMK2B, RIPK2, CHRNA1,
TGFBR2, CHRNA4, GNB2, CYB5R3, WDR43, RHBDD2, KLK8, PRKAR2B, CDK13, ANKRD42, PML, ACACA, FGFR3, NDRG1, ACTN1, NFKB1, PGAP1, DHX37, MAST3, EIPR1, NKX3-1, PIM2, SLC24A2, PLAA, BRPF3,
ESPNL, PKN3, PDE4C, STRADA, PLEKHA7, FRMD4A, DAPK2, CDC42BPB, UACA, GHSR, MAP4K1, AURKB, FLT4, SIRT1, MAPK8IP3, TAOK3, RGS7BP, CCNE1, TEPSIN, GNAQ, CHRNE, SRI, RASAL1, DNAI3, MSN,
FES, MATK, CORO7, ABHD1, HTR2A, PPFIA1, RHBDL3, ERBB2, WDR72, MAPK14, VPS16, PPP1R2, INPP5K, CRYM, PRKAA1, CLK4, RAB3C, SNRK, SHKBP1, SCAMP5, CACNA1H, TBX5, TSC1, ABHD11, EIF2AK1,
DYRK3, ADRA2A, RGS2, SYN3, TERT, SPOCK3, TAF1, PAPOLA, WAS, PTGS1, TONSL, UTP4, FOXM1, PRKCE, GNAT2, MAOB, ABI1, STIM2, SMU1, SNCG, WDR46, CACNA1F, BBS1, CAD, MAP4K5,
MINK1, MLXIPL, IL6ST, YWHAG, ULK3, TAB1, EIF2AK3, NLE1, HNRNPA2B1, EPHA10, PTPN11, PLEK, NFKBIE, LMOD1, STX1A, CORO1B, LRP1, PLXNA3, MOSPD3, JUP, PTEN, EPHA5, MXD3, SOCS7, KCNQ1,
TSN, INHA, CCNB1, GTF3C2, HMGB2, MAP3K21, PDGFB, WRAP73, ADRA2C, EPHB3, DAPP1, CCR5, GJA3, KLK14, FBXW5, RIOK3, BMPR1B, CDK5, SRPK2, CDKN2B, PLK3, H2BC17, FGB, H2BC10, RBBP5,
VCP, MAP3K5, FKBP1A, SNX1, RCVRN, NRBP2, ACTA2, KCNIP4, CBL, TCF7L2, PXDN, EPHA1, TBC1D31, DGKD, LCK, NF2, H2AC20, MAPK11, PBRM1, SLC44A2, NPM1, WDR6, HTT, UQCR11, TNNI3,
TLE3, PLEKHA3, HIPK4, MBTPS1, RGS19, MAP3K7, TGFBR1, MAPK1, PDPK1, LRWD1, PTGDR2, AFAP1L1, DUOX1, PLEKHB2, TACR1, PGAM2, CFTR, WDR47, NR1H2, STK32C, AAK1, RBBP7, GNAT3, PTPN1, SH3GLB2,
CAMK2A, GJC1, DCAF5, F7, EGFR, TNFRSF1A, PHKG2, PAK2, SQSTM1, PIK3CD, PKN2, PRKN, WDR82, CDKL5, TLK1, P2RX7, MAPKAPK5, KCNK3, GGA3, BARD1, RBP4, STK11, BCKDK, MIB2, GNAS,
TACR3, MERTK, TIE1, OR10J5, HDAC7, FSHR, CTNNB1, ELOA, TSSK2, TPCN1, CAMKV, CDK11A, NEK2, STK4, LMTK1, STX2, PSKH1, ATXN1, CCNI, P2RX1, MYH11, GDNF, HCLS1, MYL2, SSTR3,
NWD2, TECPR2, DRD3, STK17B, TRIM24, LRRK2, ACTN2, TNFAIP1, NEK7, FKBP1B, ITGAX, NPR2, MTF1, CDK8, ORAI1, BTG2, TEP1, WDR55, HAND2, CD80, MSH6, CCKBR, PPP2R1A, NEK3, VSIG4,
FBXW4, PRKAA2, DYRK1A, HSPA5, FGFR4, PDLIM1, STMN3, SYTL1, TTLL1, GRK7, PDGFRA, PRDX2, LATS2, ACVR1, WDR74, MYCBP2, TGFB3, GRK5, HDAC4, MAPKAPK2, RPGRIP1L, KALRN, STK16, MIF, RARA,
CIDEA, EHMT2, DMPK, FGFR2, PICK1, BACH1, TLE6, PSEN1, MYLK2, PRKAG2, AQP7, AVPR1B, MAPKAP1, H3C13, TAF8, DMWD, RPS6KL1, CASP3, ARAP1, RAF1, DUSP1, FOXH1, ATP1A1, PCBP2, ARHGAP45,
TRIM16, IKBKB, OSM, CNTF, ASB10, DCAF13, HDAC1, CREB3L2, NFKBID, SBK2, BMP10, USP20, DOCK5, CAV3, EDNRB, DCAF8, FPR1, MAP3K11, OXR1, H2BC18, CHRND, PLRG1, GRB10, DNAAF5, PKIA,
SYMPK, PSEN2, TNK1, MAP3K20, MYH6, SLC30A8, NODAL, TSSK3, DYRK4, EPB41, CRCP, WDR53, CASR, AGTR2, GAB3, ERN1, UNC13B, BLK, CASP6, NSMAF, RASGRF1, MUSK, CAMK2D, PLA2G12B, PCNA,
HIP1R, MARK4, ADORA2A, DNAI1, HIPK3, HRH3, CELF2, STX4, BDKRB2, BGN, STK33, CAMK1G, PRKCZ, PRKD3, TNF, VDR, DRD4, ZFYVE9, WDR7, VEGFB, MDM2, MAP3K1, EGF, TP53, ADRA1B,
DNAJA3, HMGB3, PXDNL, PDE6G, GNG2, HMGXB3, NBEAL2, SRPK1, VARS1, AIPL1, SCN5A, NPTXR, RPH3AL, GRK6, ATP1A2, MET, BBS2, HOMER1, NUMA1, DGCR8, EPHB4, GALR2, EDN2, CASP8, SOS2,
CSNK1D, PLK2, KCNS2, EPHA8, CASQ2, PDPK2P, TXNRD2, CDK16, VAV1, ADAP2, KCNH2, SEC61G, IGF1R, C2CD3, PROC, L3MBTL2, IRS2, FGFR1, VPS39, PLK1, CALR, H2BC1, RAB3A, OR1A2, CDC20B,
RGS6, APTX, UHMK1, CCKAR, DENND5A, TRIB2, SREBF2, AVP, TBL1Y, CCR4, KISS1R, BRSK1, BRCA1, MAP3K2, UBC, GALNT1, MYLIP, SMAD7, HERC1, WEE2, GNAI3, DCAF4L1, MKNK2, SLC6A4, PAFAH1B1,
CIT, DCN, BTG1, COBL, WDR44, RPS6KC1, RGS4, TRIM28, OXSR1, CISH, H2BC9, TCF25, BAIAP2, MAPK7, ARNT, PYGO2, PACSIN2, AQP9, AAMP, CHUK, ADRB1, DAPK3, HCN2, ANKRD13B, GMIP,
ELAVL1, ULK1, PHLDA3, CLPB, MYRF, RGSL1, PTK2B, NBEAL1, FPGS, CACNA1A, DCAF4L2, KIT, XRCC1, RGS16, MADD, WSB2, OR1I1, ABR, CHRNA3, TNNI1, TRIB1, CAMKK1, PDK1, PRAG1, MAPRE1,
DRD1, EPHB1, SIK2, H2AC11, EXOC3L1, SYTL2, CLK3, CSNK1E, PRKCA, MARK2, FRS2, AMBRA1, BCL2, MAP2K7, H2AC18, CORO1A, GNAL, MAP3K13, CALCOCO2, TH, PSKH2, CST3, F11, GRIN2D, RAB6A,
ERCC5, CSF1R, ABL1, LYN, HSPB7, CAMTA1, CDK12, RGS13, RCOR3, GYS1, BUB1, PTK6, MAPK15, IGFBP5, MOS, CACNA1S, KCNMA1, BMPR2, BARX1, PHF8, SMTN, ATG5, PCLO, ACAP1, PRNP,
MAP4K3, TRPC1, NOTCH1, SLC15A1, STK32B, CDC37, WDR1, PRKCD, JMJD6, KLK5, STYK1, MAP3K4, GIT2, HCK, INPP5J, DYRK2, DAW1, F3, MED16, INSR, CDK11B, ARAF, TAF9B, THRA, FLI1,
YWHAB, HIPK2, GRK4, IRAK3, INSRR, ANKS4B, OS9, INPPL1, RASSF8, KLHL3, SLK, ITFG2, CFAP52, GRK3, CRYGD, RPS6KA6, AGRN, H3-4, IL6, BBS7, WDTC1, SHC1, TBCE, SOD2, EZR,
UNC13D, ESR1, CERT1, TLN2, STX11, NLK, JAK3, PRKAR1B, RHBDD1, WDR27, AXIN1, TNNC1, NLGN3, IPCEF1, CARD8, ASB2, TRH, SNTA1, CCN2, PPP2CA, AGER, PRKAB1, KCTD13, MYL12B, AGTR1,
PABPN1, VRK3, CRYAB, EML4, FLT1, EIF2A, TRIM25, HRG, EFS, BRWD1, CDKL4, ABCA2, NOX4, MTOR, CDK4, GCK, SUFU, SEMA3A, SORBS1, MARK1, MORC3, CDKN1A, PPP1R12B, IFT80, PKD2,
TRAF6, GNAI2, DYRK1B, MKNK1, WDR89, WDR17, ACVR1C, LRPAP1, TAF5L, CDC42BPA, PDK4, SOX18, MPRIP, IRAK1, PASK, KLKB1, BMX, APC, SLA2, AURKC, MAP3K14, ACAP2, TIGD4, BTK, CDK5R1,
FCER1A, IFT172, CREB1, WDR87, ITGA4, NOS3, GATA4, MAP3K8, AXL, LRRK1, HTR7, ARRB2, SRMS, CIAO1, PROX1, MED12, DCLK3, RIPK1, LLGL2, PDK2, TP53RK, IL20RB, H2AC25, WDR97, NFKBIB,
ACVR1B, KLK4, DNAI4, RET, GNAT1, ICAM2, CDX4, FFAR1, PRP4K, DVL3, PACSIN3, RAB8B, PLCB2, IRX1, TUB, SLC71A1, TRIB3, GPX3, ICA1, CFAP43, LMCD1, GLRA1, LATS1, SRCIN1, MAZ,
H2AC4, KCNQ4, CSNK1G3, SMG1, CNPPD1, SRC, CHRNA6, ZNF106, KATNB1, ERBB3, HSP90AB1, FUT8, SKA2, DIPK2B, TAL1, ELP1, CCNP, CDK3, INF2, RSKR, BOP1, CDK5R2, NEDD9, FBXW8, TXK,
OR10H3, FBXW11, CYGB, MAP2K6, CNTD1, APBA1, ATRN, PRKACB, KLHL18, FTL, TEK, LTB4R, ERBB4, CRYAA, HSF1, NFE2, CREB3L1, STK10, ABI3, MMP14, CDK7, P2RY2, RIMS3, SEC31A, TAC3,
KLHL22, SLC43A2, DCAF10, WDR5, CD6, SOCS4, OR52L2P, WIPI2, CUL3, H2AC1, EIF5A, NWD1, STK35, RUNX1T1, STK3, APOA4, RGS18, ATM, DRD5, CSRP3, H2AJ, STAT5A, UBASH3A, CADM3, APOA1,
PTK2, AIP, EPHA6, TNNI3K, ARG2, UNC13A, ANKRD34A, ACTB, RAC1, RGS11, DCAF12L2, RCOR1, CANX, ASB14, INPP5D, TECPR1, NMUR2, SOX9, BRD4, OPRM1, MAPKBP1, GRK2, P2RY1, GUCY2D, LOXL2,
CDKN2D, COPB2, SNCA, CHRM1, ROR1, FOXC2, MAPK13, KCNIP3, ENG, DCAF4, DEPTOR, FGR, IFNG, GNA11, RBPMS, ANKRD37, TNFSF11, PDK3, OPRD1, STAT1, MIB1, MB, SYNJ1, GAK, PDLIM3,
GNA12, PHLDB1, CHRNB2, IL2, BRAF, NEDD4L, CSNK1G1, ARHGDIA, FSCB, CHRNG, SMURF1, AKAP12, CDC42BPG, SMPD3, MAST4, GNA15, PPP1R16A, PRKD1, STAT3, ATP6AP1, SLC6A2, MAP3K6, RGS17, GRM1, MYLK4,
SOCS5, H2AC21, STK38, H2AC12, HOXB13, DR1, PDE5A, TERF2, MOK, CORO1C, FARP2, DDX6, CHRNB4, WDR18, MYL3, ADRA1A, H3-5, H2BC3, GPSM1, ELMO2, CARHSP1, DOC2B, P2RX4, MAFK, KLF2,
CLK1, H2BC13, TPM2, MAPK8, TLN1, NECAB3, CTDP1, KCNK1, WDR70, MSX2, NRP2, PTPRN, PSMD10, VPS4B, DNM2, HIRA, GIT1, PAK4, KCNB2, HOMER2, FADS1, GRIN2A, UTS2R, SOCS6, PPARGC1B,
PIM3, FERMT2, WDR35, NKX6-1, H2BC12, SYT9, ACTN4, MCF2L, STBD1, BMP2, BCL2L1, SLMAP, NFYC, S100A16, MYL1, SLAIN2, ARHGEF18, ERCC3, FRZB, H2BC14, CCND3, CCL5, ASPHD1, CD83, MAP3K19,
RELA, PDCD4, CSNK2A3, GSK3A, ACR, PARP1, STXBP5L, WDR37, CCND2, LEF1, TBL1XR1, CHRM2, SYK, UTRN, WDR19, STK26, WDR83, PKMYT1, ADORA1, RAD23B, ANKRD9, SPART, ACVR2A, STKLD1, PPP2CB,
DYNC1I1, DTL, GALNT3, HBEGF, CAPN10, EP300, PAK6, H2AC6, FLNA, PKIG, MAPK9, GRAP, NCS1, STK36, PHKG1, ZMYND8, POC1A, IL13, SLC44A1, ULK2, IFT140, SIK3, CHRNA2, NUDT4, AKT2,
PLEKHA6, COQ7, PPFIA4, OLR1, SMG5, HCN4, TPM1, VCAM1, PLEKHA8, PNPLA6, PWP2, RALB, MAPKAPK3, STK24, AP2A1, AKAP1, STK39, RTN4, GJA1, PATJ, NSD2, BCAS3, DAB2, DAPK1, CHD8,
COP1, STXBP5, PPP1R12A, RPLP2, DDR1, SBK1, PTCH1, ATG16L1, SKI, JUN, RGS14, LIMK1, MYL4, CSNK1G2, RUBCN, INHBB, HDAC6, USH1G, DLL3, FGF12, AGT, RAMP2, CNKSR3, PRKCI, CNR2,
PRKCB, TCAP, IL11, MAPK12, ADRA2B, NBEA, TERF1, RAD9B, CAPRIN1, ITK, AAAS, NEK4, MC4R, PDC, PDGFRB, CSK, GNB1L, GNA13, SCAP, EML3, FNTA, C3AR1, CRELD1, TTBK1, DVL2,
DOCK7, CARTPT, RPS6KB1, LY6E, NTRK1, SRRT, MAST1, MSX1, RYR2, HTR2B, ARHGAP20, PLG, DEF6, SEPTIN2, MAP2K2, WNK3, BCL6, IFT122, PROK2, RPS6KA3, SLC5A7, MESP1, WDR38, PWP1, PRKACG,
WHRN, PIK3CG, PAK5, SYN1, EMD, APP, THBD, PLCG2, RPRD1B, INVS, CETN1, RASGRP4, LRP6, RGS12, WDR45B, PPFIA3, PRKDC, WDR73, TNNT3, PAK1IP1, TBL3, CDK9, WDR31, ACVRL1, P4HA2,
NCOR2, BAIAP2L1, CORO2A, NTRK2, KCNC1, NKX2-1, BRSK2, MAK, TESK2, EIF3B, MAPK8IP1, STRAP, ERN2, THOC6, ANHX, DAG1, PTPRJ, COPA, FER, STAT5B, PKDCC, LMTK2, HRAS, PRELP, TAFAZZIN,
H2AZ1, TNNI2, NBAS, DGKZ, COQ8A, AGAP3, ARPC1B, NPY1R, TAC1, PAAF1, EPHB6, AQP2, PKM, FBXW12, FXN, HCAR3, MMS19, SH3GL1, SLC67A1, POMK, SLC18A1, CBX4, OGA, DIPK1B, VEGFA,
MAP3K3, FBXW2, SRF, CDKN2A, CDKL2, ROCK2, GNAZ, TBC1D22B, ACTG2, STK25, PLEKHG3, WNK2, MELK, FERMT3, PLS3, PINK1, DUOX2, KCNG2, CREBBP, RIMS4, DCAF12, PFKFB2, RHOA, NCKIPSD, H2BC5,
ARFIP2, GRIK2, NDUFA10, GCGR, ELP2, SNRNP40, PDGFA, CHRFAM7A, NFKBIA, DCAF8L2, CDKL3, CYTH2, SPAG9, MYLK, SOD1, FBXW9, YWHAQ, PEBP1, EGFLAM, MAP3K12, PRKCG, RFWD3, TACR2, IRX4, DAND5,
BIRC2, SCUBE1, MAPK4, CTR9, STRN4, TRIM71, CLNS1A, RAB3D, TRPM3, MLST8, GLP1R, VAMP2, AKT1, SCGB1A1, LTBP4, TAC4, ADRB3, MAPK6, SGK3, CLK2, TSC2, FRMD5, STX3, GRB2, CDKL1,
TFCP2L1, TBL2, EPHA3, CHEK1, ROS1, CCNA2, SORBS3, STK17A, KCNA6, PPWD1, CAMK2G, PTPRF, PLK5, LBP, MYBPH, PRDX3, RYR3, WEE1, BMPR1A, ITGB2, WDFY2, SPTBN5, RPS6KA1, ITPR3, RAB5A,
PAN2, WDR4, TSSK1B, CSNK2A1, PDX1, PRKG1, KSR2, PIK3R4, DGKK, PXN, SCYL1, PPP1R27, SNX6, KCNS1, KCNE1, NTRK3, GSC, ITGA5, SOCS1, SMPX, PLIN2, GAA, GLI3, NLGN2, H2BC11,
LDLRAP1, FBXW10B, TRAF7, IRAK4, MOV10, TNRC18, WDR88, ACTC1, TPO, ARHGAP17
